Organism: Xenopus tropicalis
Source: Gene Ontology annotations
Aspect: molecular function
Evidence codes: IBA biological aspect of ancestor

Genes annotated directly (1):
- tmbim6: enables, IBA

GO term: endoribonuclease inhibitor activity
Binds to and stops, prevents or reduces the activity of endoribonuclease.
Identifier: GO:0060698
Parent terms: is a ribonuclease inhibitor activity
